abnormal filament morphology
Schizosaccharomyces pombe, PomBase single-locus phenotype annotations

A cell population phenotype in which the size, shape, or structure of invasively growing filaments is abnormal.

Identifier: FYPO:0000240
Synonyms: filament morphology aberrant
Parent terms: is a cell population phenotype; is a abnormal phenotype

Genes whose perturbation gives this phenotype (11):
- tea2 (kinesin family plus-end directed microtubule motor Tea2): tea2delta (deletion, Other) PMID:19542312
- mal3 (microtubule-binding protein Mal3): mal3delta (deletion, Other) PMID:19542312
- git5 (G protein beta subunit Git5): git5delta (deletion, Other) PMID:19542312
- git11 (heterotrimeric G protein gamma subunit Git11): git11delta (deletion, Other) PMID:19542312
- tip1 (CLIP170 family protein Tip1): tip1delta (deletion, Other) PMID:19542312
- git3 (G-protein-coupled receptor Git3): git3delta (deletion, Other) PMID:19542312
- tea4 (tip elongation aberrant protein Tea4): tea4delta (deletion, Other) PMID:19542312
- tea1 (cell end marker Tea1): tea1delta (deletion, Other) PMID:19542312
- cyr1 (adenylate cyclase): cyr1delta (deletion, Other) PMID:19542312
- pka1 (cAMP-dependent protein kinase catalytic subunit Pka1): pka1delta (deletion, Other) PMID:19542312
- gpa2 (heterotrimeric G protein alpha-2 subunit Gpa2): gpa2delta (deletion, Other) PMID:19542312
